Gene set: GOBP_REGULATION_OF_PROTEIN_STABILITY
Species: Homo sapiens
Database: MSigDB 2026.2.Hs, GO biological process
Description: regulation of protein stability
Exact source: GO:0031647

Members (384):
A1CF, AAK1, ADGRV1, AFM, AHSP, AKT2, ANK2, APOA1, APOA2, APTX, ASDURF, ASPH, ATM, ATP1B1, ATP1B2, ATP1B3, AURKA, B4GALT5, BAG1, BAG2, BAG3, BAG4, BAG5, BAG6, C10orf90,
CALR, CAMLG, CAPN3, CARD8, CASP3, CBL, CBLB, CBX4, CCAR2, CCDC88C, CCNH, CCT2, CCT3, CCT4, CCT5, CCT6A, CCT7, CCT8, CD74, CD81, CDC37, CDC37L1, CDC73, CDK7, CDKN2A,
CDKN2AIP, CEP63, CFP, CHEK2, CHP1, CLU, CMTM6, COA8, COG3, COG7, CPN2, CREB1, CREBL2, CRTAP, CRYAA, CRYAB, CSN3, CSNK2A1, CTNND1, CTSA, CTSH, CUL3, D2HGDH, DACT1, DAD1,
DAZAP2, DBR1, DDI1, DDI2, DDOST, DDRGK1, DERL1, DNAAF10, DNAAF2, DNAJA3, DSC3, DSG1, DSG3, DSP, DVL1, DVL3, EFNA1, EGLN3, EP300, EPHA4, FAM107A, FBXL3, FBXO4, FBXO7, FBXW7,
FLNA, FLOT2, GAPDH, GBA3, GET1, GET4, GGA3, GIPC1, GLMP, GNAQ, GNL3L, GPIHBP1, GPS1, GRN, GSN, GTPBP4, H1-5, HAPSTR2, HCFC1, HDAC3, HDAC6, HDAC8, HERC2, HIP1, HIP1R,
HOXB-AS3, HPS4, HSP90AA1, HSP90AA2P, HSP90AB1, HSP90AB2P, HSP90AB3P, HSP90AB4P, HSPA1A, HSPA1B, HSPA8, HSPB1, HSPD1, HTT, HYPK, IAPP, IFT46, IGF1, INSC, IP6K2, IRGM, ISOC2, KAT2A, KDM8, KLF1,
LAMP1, LAMP2, LRRK2, LSS, MAPK8IP3, MARCHF7, MCM8, MDM2, MDM4, MFSD1, MIR101-1, MORC3, MOSMO, MSX1, MT3, MTMR1, MTMR9, MTOR, MUL1, MYCNOS, MYLIP, NAA30, NAPG, NCLN, NEDD4L,
NEGR1, NLK, NOP53, NR1D1, OTUD3, P3H1, PAK4, PANO1, PAQR4, PARK7, PARVA, PDCD10, PDCL3, PDRG1, PER3, PEX19, PEX2, PEX6, PFDN1, PFDN2, PFDN5, PFDN6, PFN1, PFN2, PHB1,
PHB2, PIH1D1, PIH1D2, PIK3R1, PIM1, PIM2, PIN1, PINK1, PINX1, PLPP3, PML, POLR2E, PPARGC1A, PPIB, PPP1CA, PPP1R10, PRKCD, PRKN, PRKRA, PRNP, PTEN, PTGES3, PYCARD, PYHIN1, PYURF,
RAB21, RABL3, RAD23A, RASSF1, RASSF2, RNF128, RNF139, RPAP3, RPL23, RTN4, RUVBL1, RUVBL2, SAV1, SAXO1, SEC16A, SEL1L, SENP2, SEPTIN8, SERF1A, SERF1B, SERF2, SH3GLB1, SIAH1, SIAH3, SIRT1,
SIRT6, SMAD3, SMAD7, SNCA, SOX17, SOX4, SPAG1, SPPL2C, SRC, SREBF1, STK3, STK4, STUB1, STX12, STXBP4, SUGT1, SUMO1, SWSAP1, SYVN1, TAF1, TAF9, TAF9B, TARDBP, TBL1X, TBRG1,
TBX3, TCP1, TELO2, TERT, TESC, TF, TMC6, TMC8, TMEM25, TMEM88, TNIP2, TOMM7, TRIM21, TRIM24, TRIM37, TRIM39, TRIM44, TSC1, TSPAN1, TTI1, TTI2, TUBA1A, TYROBP, UBE2B, UBL4A,
UFL1, URI1, USP1, USP10, USP11, USP12, USP13, USP15, USP16, USP17L1, USP17L10, USP17L11, USP17L12, USP17L13, USP17L15, USP17L17, USP17L18, USP17L19, USP17L2, USP17L20, USP17L21, USP17L22, USP17L24, USP17L3, USP17L4,
USP17L5, USP17L6P, USP17L7, USP17L8, USP18, USP19, USP2, USP20, USP21, USP22, USP24, USP25, USP26, USP27X, USP28, USP29, USP3, USP30, USP31, USP32, USP33, USP34, USP35, USP36, USP37,
USP38, USP4, USP40, USP42, USP43, USP44, USP45, USP46, USP47, USP48, USP49, USP5, USP50, USP51, USP6, USP7, USP8, USP9X, USP9Y, UTP25, UXT, VBP1, VHL, VPS11, VPS35,
WDR81, WFS1, WIZ, WNT10B, XBP1, YWHAZ, ZBED3, ZNF207, ZSWIM7
